Organism: Homo sapiens
Source: Gene Ontology annotations
Aspect: biological process
Evidence codes: IEA electronic annotation

Genes annotated directly: involved in, IEA (5):
- CYP1A2 (cytochrome P450 family 1 subfamily A member 2)
- CYP1B1 (cytochrome P450 family 1 subfamily B member 1)
- CYP1A1 (cytochrome P450 family 1 subfamily A member 1)
- CYP21A2 (cytochrome P450 family 21 subfamily A member 2)
- CYP17A1 (cytochrome P450 family 17 subfamily A member 1)

Further genes annotated to more specific terms (93):
ACP3, ACSS1, ACSS2, ADH1A, ADH1B, ADH1C, ADH4, ADH6, ADH7, AKR1A1, AKR1B1, AKR1B10, AKR1B15, AKR1C1, AKR1C2, AKR1C3, AKR1C4, AKR7A2, ALDH1A1, ALDH1A2, ALDH1A3, ALDH1B1, ALDH2, ALDH3A2, ALDH3B1,
ALDH3B2, ALPL, AWAT2, BCO1, CACNA1H, CBR4, CEL, CES1, CES1P1, CES2, CYP11A1, CYP11B1, CYP11B2, CYP27C1, CYP2C18, CYP2C8, CYP2D6, CYP3A4, CYP3A5, CYP3A7, DGAT1, DGAT2, DHRS3, DHRS4, DHRS7,
DHRS9, EDNRB, GDE1, GDPD1, GDPD3, HAO1, HSD11B2, HSD17B6, IGF1, LIPE, LRAT, MOGAT3, NAAA, NAPEPLD, PARK7, PECR, PLB1, PNLIP, PNPLA2, PNPLA4, RBP4, RDH10, RDH11, RDH12, RDH13,
RDH14, RDH16, RDH5, RDH8, RETSAT, RPE65, SDR16C5, SDR9C7, SULT1A1, SULT1A2, SULT1A3, SULT1B1, SULT1C4, SULT1E1, SULT2A1, THTPA, TKTL1, TPK1

GO term: primary alcohol metabolic process
The chemical reactions and pathways involving primary alcohols. A primary alcohol is any alcohol in which a hydroxy group, -OH, is attached to a saturated carbon atom which has either three hydrogen atoms attached to it or only one other carbon atom and two hydrogen atoms attached to it.
Identifier: GO:0034308
Synonyms: monohydric alcohol metabolic process; primary alcohol metabolism
Parent terms: is a alcohol metabolic process
Child terms with annotated genes: ethanol metabolic process (13); ethanolamine metabolic process (2); thiamine metabolic process (4); glycolate metabolic process (3); farnesol metabolic process (2); aldosterone metabolic process (4); phytol metabolic process (2); primary alcohol biosynthetic process (7); primary alcohol catabolic process (16); cortisol metabolic process (7); retinol metabolic process (56); doxorubicin metabolic process (10); N-acylethanolamine metabolic process (5)
